# PGI2

Organism: Homo sapiens
Source: Probes & Drugs

Targets (7):
- HPGDS (hematopoietic prostaglandin D synthase): biochemical pActivity 6.88
- PTGER1 (prostaglandin E receptor 1): biochemical pActivity 7.64
- PTGER2 (prostaglandin E receptor 2): biochemical pActivity 6.03
- PTGER3 (prostaglandin E receptor 3): biochemical pActivity 7.85
- PTGER4 (prostaglandin E receptor 4): biochemical pActivity 6.45
- PTGFR (prostaglandin F receptor): biochemical pActivity 6.37
- PTGIR (prostaglandin I2 receptor): biochemical pActivity 7.17
